KLF4 (KLF transcription factor 4)
Homo sapiens, ChEA3 tissue library, hematopoietic

Content: genes co-expressed with the factor in samples of this tissue

Co-expressed genes (300):
FOSB, ZFP36, OTUD1, RPL7P14, AC008984.6, CD300C, CHRM4, STX11, RAB11FIP1, DUSP1, ASAP1, PPP1R15A, LYZ, JUNB, BCL6, ARHGEF10L, STAC3, CTSZ, JUN, KLF2, MYADM, KLF6, FRAT1, GAA, TRIB1,
LMNA, MAFB, VASH1, GRN, MCL1, AXL, MID1IP1, VSIR, FOSL2, CCNJP2, MIDN, FOS, TMEM170B, ITGB2, CARD9, HK3, AHR, CFP, PLEKHO1, SPI1, MS4A14, EFHD2, IL6R, GARIN5B, RHOB,
RRAD, MPEG1, NPEPL1, NFKBIZ, TREM1, VCAN, AIFM3, LRRC18, PPP1R15B, IER2, CCDC88B, SGK1, IRS2, RPL31P60, PTGER4, PLXNB2, ANXA1, UNC93B1, TLR4, CST3, CSRNP1, BTG1, MS4A6A, TLR2, APOBR,
VIM, NFAM1, CHMP4B, KCNQ1, RRP12, JUND, COL9A2, TCIRG1, AKIRIN2, ZNF385A, TP53INP2, MAN2B1, PLK3, PLCB2, FGR, GMIP, AHNAK, RELT, RGCC, UBC, HTR7, SCPEP1, GRINA, RP1-229K20.5, TNFAIP3,
ARRB2, CSTA, IFFO2, ADGRA2, CACNA2D4, INPPL1, ZFAND5, MYO1F, CIMAP1B, FMNL1, ARTN, PRDX3P1, GADD45B, NIN, TYMP, PRLR, NECAB3, SIRPA, EMILIN2, WAS, GAS7, ARHGEF1, SH3BP1, APLP2, LTB4R2,
S1PR3, ATF3, SAMHD1, PER1, HCAR3, FCGR1CP, CYBA, CD68, EHBP1L1, SRGN, MICAL1, RARA, CRIP1, RP11-398A8.1, MS4A6E, TCF3P1, PLPPR2, ITGA7, ZYX, MEF2D, PSAP, SIRPB2, ZC3H12A, FCGRT, ZBTB7B,
CD4, KIFC2, HDAC10, SLC15A3, ADA2, DENND4B, ARAP1, ATG16L2, S100A10, NLRP3, CH507-42P11.8, IL13RA1, CITED2, STAT6, HLA-B, CEBPD, ADCY7, STK17B, AP5B1, ARHGAP45, RNF166, TKTL2, DMXL2, LRCH4, COTL1,
ZEB2P1, ARHGAP4, CTSS, FCGR1BP, CLASRP, TPP1, THEMIS2, GPR183, MYO15B, PLD3, MBD6, CLCN7, OGFR, CCNL1, MYO1G, AOAH, FGD2, CD300E, ABCD1, CCL23, IL10RA, FLNA, NLRP1, RP5-966M1.6, TRIM60P18,
FCGR2C, PPP1R12C, RXFP2, CD93, TYK2, TBC1D2, TSC22D3, RPS6KA4, SUN2, PIWIL4, ITGAM, SLC75A1, PITPNM1, NOD2, OSBPL5, LILRB4, ALDH3B1, HEXB, AC055876.1, GRK2, SERPINA1, ZNF503, ACAP3, S100A4, SLC27A3,
PPM1J, ELF4, GNB2, GNAI2, IMPDH1, CTD-3214H19.16, OSR2, ADGRE5, DGKZ, CD300LB, SLC12A9, RP11-12A2.1, SH2B3, NFKBIA, HOMER3, ACADVL, NCF2, HCK, PRKCD, FCGR1A, LY86, HLA-C, RP13-128O4.3, METRNL, SH3BP2,
PARP10, FUT4, CD1D, FGL2, RP11-848G14.5, FHIP2B, IER5, PNPLA2, TNFAIP2, PPP1R9B, OS9, SLC38A10, SIGLEC22P, PRKACA, FBRS, ENKD1, GABARAPL1, FCN1, TEPSIN, MS4A7, CACNA2D3, RNASET2, ZNF511, MAPK8IP1, NBEAL2,
MFSD1, TMEM176A, EMP3, PLEKHG2, KLF11, MARK2, TIPARP, BHLHE40, ARHGAP27, CTSD, PARVG, SPATA2L, NADK, HCAR2, KCTD12, TICAM1, PILRA, DNAJB1, ITPK1, ARSA, PREX1, CCR1, DOK2, ARL8A, ANAPC2
